# PLOD3

Organism: Homo sapiens
Source: Harmonizome dataset Pathway Commons Protein-Protein Interactions
Set type: interacting protein
Association: protein-protein associations from low-throughput or high-throughput protein-protein interaction data
Measurement: association by data aggregation

procollagen-lysine, 2-oxoglutarate 5-dioxygenase 3. The protein encoded by this gene is a membrane-bound homodimeric enzyme that is localized to the cisternae of the rough endoplasmic reticulum. The enzyme (cofactors iron and ascorbate) catalyzes the hydroxylation of lysyl residues in collagen-like peptides. The resultant hydroxylysyl groups are attachment sites for carbohydrates in collagen and thus are critical for the stability of intermolecular crosslinks. Some patients with Ehlers-Danlos syndrome type VIB have deficiencies in lysyl hydroxylase activity. [provided by RefSeq, Jul 2008] (NCBI Entrez Gene Database, 8985)

Genes (1170):
ATP6V1G2, SERPINA1, CPSF2, SF3B2, KRT71, RPS16, GRWD1, SAMHD1, MTHFD1, COL25A1, PKP1, IGHM, RPN2, ALYREF, NCSTN, NEK9, DENND3, FTSJ3, PPT1, IGHG2, POFUT4, AGL, ASPH, EIF2AK2, VPS37C,
ALDH9A1, LONP1, RPS25, EHMT2, RBMXL2, ATAD3A, HSPA4, EIF3E, ALB, FYCO1, PLEC, TUBA4A, IMPDH2, S100A9, VTN, TREML2, DLD, RPS3, ANXA7, DHX9, ILF2, RFC4, CEPT1, ACAT1, FUBP1,
TSLIG3A, RAB39A, TRIM41, RPLP0, CALML5, MYBBP1A, GTF3C1, PLS3, MRPS9, EIF3L, SLC25A13, ATG4B, MSH3, POLDIP3, PTPN14, P3H1, CCT8, ABCB7, NBR1, MOV10, MRPS35, PHGDH, COL5A2, PEF1, PARP1,
ACLY, RPL4, GFAP, SFN, RBM27, SRP9, RPS5, SEC23B, PRDX3, RPS15A, PSMA1, SPTLC1, RBM26, SNRPD1, TMEM109, DSG1, MCMBP, G3BP1, SMARCA4, H1-5, COL8A2, HSP90AB2P, SUPT16H, RPL34, PPP2R2B,
RPLP1, COL5A3, PRPF39, TMEM214, ARF1, RBM39, COL19A1, RDX, KPNA4, CSNK2A1, EFTUD2, RPTN, ACTA2, DDX20, ERCC3, PSMD2, COL4A6, SMARCA5, PSAP, EIF3C, LAMC1, PCMT1, GSTP1, MAN2B1, GABARAP,
TMEM160, AHNAK, HSD17B4, ISG15, BTN2A1, ATP5MF, SAFB2, CAD, SEPTIN9, EEF2, SERPINB4, GCN1, RPL6, CDK4, COL4A2, SRSF3, PSMC4, NOP2, CSTB, ATG3, ATP5MG, COL10A1, NCOA7, C18orf32, QPCT,
KRT80, SEPTIN7, PPIA, RPL27, KRT6C, DIS3, PELO, PPP2CA, TRA2A, TCP1, RPL5, KHDRBS1, SERBP1, ARF4, RPL23, SLIT2, RUVBL2, MSH2, AAK1, JUP, G3BP2, KRT5, NCBP1, RBMX, SNRPA,
CLINT1, DHX36, MED1, MIF, F8, YWHAE, PIGT, GTF3C2, RBM42, ACTN1, RASSF1, COL28A1, SLC25A12, IRAK1, YWHAQ, RFC3, GCDH, DDX24, RPL38, FUBP3, ATP5F1A, EXOSC5, STT3A, FXR1, RTCB,
RPL10, RANBP2, AGO3, SUB1, PTGES2, LGALS7B, RPS17, COL18A1, KRT6A, MTDH, RPN1, CTPS1, SNRPE, DGAT2L7P, NME1, PRDX4, HNRNPA3, TSLIG3B, RPL24, LYAR, PLOD2, COL12A1, CRTAP, ACOT8, FNIP1,
PDXK, USP39, COL11A2, SF3B1, GPI, NUP214, CD109, KRT31, SQOR, EXOSC9, HNRNPC, KRT82, ALDOC, HNRNPUL1, DLAT, RPL35A, KYAT3, KLHL12, EIF3B, GAPDH, SNRNP200, HDAC1, CYP4Z2P, RARS2, TUBG1,
KRT2, LSM2, P4HA1, MRPS34, PES1, U2SURP, COL8A1, ATG4A, RPL15, LMNA, M6PR, KRT6B, LRRC59, EYS, HSPA5, DNASE2, FASN, YTHDC2, LGMN, DDX56, ZNF326, CTSD, F7, TNRC6B, PDIA6,
TSPYL4, COL20A1, IRS4, MAP1A, ECE1, TUBB, TGM1, PPP2R1A, EIF4B, FOXK2, IGF2BP2, CCAR1, RCBTB1, MAX, MTAP, LRRC15, HNRNPUL2, NONO, DDX52, LARP4, MRPS27, FAM120A, RPL3, HSPA9, CDSN,
CANX, SET, BSG, RPL36A, FUS, PWP1, POLR1G, EXOSC4, FASTKD2, TIA1, PPP1CA, PSMA2, KRT1, SRSF11, PPP1R10, HIGD1A, SYNCRIP, ARG1, RPL8, BRIX1, PIGR, STIP1, LANCL1, PTBP3, TMX3,
RPL17, ANK2, CCT2, TPP1, ZCCHC8, WDR45B, AAMP, PYGL, FAM91A1, SRSF7, GTPBP4, ATP6AP1, UBR2, PLOD1, MRPS11, SFPQ, DDX6, PPM1G, COL5A1, UNC80, GAA, CSDE1, LGALS3BP, TRIM28, RPS26,
BCL2L2-PABPN1, TOP2A, TAF15, EIF3G, PSMA3, S100A10, TRIM29, LAMA5, DAP3, CDKN2A, LAMP1, TRMT1L, PRPF8, TAGLN2, GTF2I, AGO1, AIFM1, TECR, STRBP, ELAVL1, HSPE1, CD276, MRPS23, EIF5A2, COL26A1,
GMPS, RCC2, NDUFS2, H2BC21, SUCLG1, HSPA8, MAT2A, IPO7, IQGAP3, RPL19, IQSEC1, MCCC2, C19orf53, NPM1, CHTF18, NOP56, MMS19, FKBP9, RPS3A, IQGAP2, CDK1, DPPA2, RPS13, RAE1, CKAP4,
GRB2, SLC25A11, RPL7, MAP1LC3A, RPS29, SLC3A2, KRT9, NOMO1, RPS6, PRPF31, CD36, GANAB, SPTAN1, ANXA4, AKAP8L, SERPINH1, TRRAP, GYS1, PCYOX1, HNRNPK, CHERP, FAU, HNRNPDL, COL4A5, MYO9A,
NIF3L1, TBC1D2B, MCM7, TDRD5, SSBP1, SEL1L, H4C6, LRRC47, TUBB4B, NELFB, S100A8, DDX1, EBNA1BP2, TP53, CRYBG1, RBM19, HSD17B10, FOLR1, POLR1C, ANKFY1, NACA, SERPINB13, SART1, DYNLRB1, TMPO,
SRSF4, ITGB1, POF1B, STK4, RPLP2, RPS19, RPL10A, GBA1, DSP, TXNDC15, PDCD6, HSP90AA1, ATG7, POLD1, COL13A1, PRMT1, EMC1, PRKDC, MYC, TPR, U2AF2, PUF60, DDX3X, PSMB2, SNRNP70,
EHHADH, HDLBP, RPS23, EIF4A1, HSPA6, COL1A1, P4HB, PDIA3, RPS14, MOGS, AHCY, CHD4, FANCD2, HNRNPM, SNRPD3, RBM15, CSE1L, KRT77, DPM1, EIF3D, HSP90AB1, AKAP8, RPL36, PRKAR2A, SMG7,
SNRPG, SIAE, TSR2, H2AC4, CLN5, SARS1, DOK7, SETD3, EIF3M, CCDC85B, RBM28, POFUT2, NOC3L, COL1A2, A2M, CPSF1, ATP1B3, MYCBP2, COL14A1, RBM3, CAND1, BCR, SUMF1, EIF5A, NUP133,
RPS9, DPP7, NUDT21, HSPA1L, SYNE1, USP28, PSMA6, NDUFA8, TARDBP, NUP210, CDC5L, COL4A4, DDX5, SPTBN1, LDHA, PURA, YAE1, SLC25A3, RPL26, MRPS31, NPC1, HNRNPA2B1, HPRT1, GM2A, CSNK2A2,
ECH1, TRIM21, DNAJC7, YWHAB, COL9A3, RPL23A, GPC6, GTF3C3, TSPEAR, KRT27, OAT, H1-10, CIZ1, PPP6C, POLR2D, SRRM2, IPO5, NUP88, HSPA13, DIMT1, IPO13, GNS, RPL31, XRN1, YBX1,
TRAF1, FMR1, EIF3H, NUDT1, CUL7, COL21A1, IGF2R, DCD, ASS1, SMC2, PTCD3, PGK1, DDX23, ARL1, HSPA1B, DUT, IDH3G, RHOXF2, IGKV1-5, RFC1, NOA1, TRAPPC11, ATG5, TF, MCM4,
DDX21, NIPSNAP2, TEX10, MYO9B, ZNF121, HSPA4L, ZC3HAV1, GYG1, SRSF9, PSMB3, CCN1, DBR1, COL4A3, RFC2, COPG2, HSP90B1, EPDR1, SSR4, PFN2, GART, NUCLEOLIN, KRT14, MTPN, PCBP1, RANBP6,
HSPH1, CHTOP, TUFM, TAF1, MCM3, RFC5, TUT4, IRGQ, MRPS18C, KRT75, SQSTM1, LARP1, POLR2H, TRAP1, PKP3, RPL28, TSPAN10, POLR3C, SRSF1, NUP153, LNPEP, HUWE1, NAP1L4, CCDC8, RPL22,
RPS24, PKM, TRMT112, PLRG1, CLTC, CALR, ILF3, ELP1, LETM2, AGO2, RAB1A, RPL13, ADGRE5, SOX15, RAB11FIP5, PLK1, FBL, FAM153A, COL15A1, MDH2, BAG2, ARHGEF2, NAT10, XRCC5, LTV1,
NIPSNAP1, CAVIN1, YLPM1, UBE2L3, MARCKS, ATP2A2, HNRNPH2, GARS1, RPL12, SRSF10, ZNF638, CAPZB, IPO4, DARS1, WDR5, PCBD1, SNRPA1, EIF4ENIF1, PRMT5, RPS10, AZGP1, CELF1, PSMC3, EP400, PLXNB2,
TTC27, MYL6, STOM, DYNC1LI1, CLIC1, VDAC2, HNRNPA1, CARM1, SNRPD2, RBM12B, PSMC2, NEDD8, DOCK7, PRPF4, TOX4, COL6A1, UBC, RTRAF, HSPD1, EEF1G, MYO1B, BAG6, FBXO6, TXN, COPG1,
MYO5C, SLC25A1, CTSA, KBTBD6, HEXA, DNAJA3, NRF1, CRKL, STK3, ATP5F1C, COL27A1, SDHA, SMC4, TUBGCP2, MSH6, POLE, DAZAP1, SKP1, DSC2, PSMD3, PODXL2, SHMT2, APOBEC3B, HSP90AA2P, SEC24B,
GSN, PRDX6, HSPB1, L1CAM, SHOC2, NCOA5, RSL1D1, CAT, U2AF1, SLC25A5, LRPPRC, YBX3, HASPIN, HNRNPH1, MAPKAP1, TTBK2, ANXA1, FOXK1, CCT7, H2BC13, AASS, KHSRP, ACP2, FKBP10, SMARCC2,
TP53BP1, ALDH1B1, CKB, IGF2BP3, FLG2, EWSR1, EPPK1, MRPS28, RECQL, BTD, RPL18A, OLA1, SRSF6, RPS8, FBXW7, PSME4, TRIM45, TUBA3C, COL9A1, LIG3, PDCD6IP, RCN2, XRCC6, EEF1A1, ERH,
YWHAZ, DNAJA2, NOP53, HDAC2, RRP12, DHX15, THRAP3, CFL1, H1-3, LIN7A, PCBP2, EIF3I, CD44, TUBB3, PSMC1, WDR11, ACTL6A, COL11A1, TECPR1, SPATS2L, ITGA5, XPOT, ALDH3A2, UBA52, MCM5,
CCT5, STRAP, CCT6A, POLR2E, ATG16L1, PPIG, MAP1S, HNRNPR, PTBP1, SRP14, RPS4X, RBM14, RBX1, BAG4, KPNB1, MATR3, COL2A1, SNRPC, SF3A1, VIM, PNPLA6, PAICS, HNRNPH3, MGME1, DHX8,
PHB1, KRT3, STT3B, FLNB, SRSF5, VHL, GUSB, COPB1, THOC6, IGF2BP1, RNH1, PAIP2, TUBB2A, MARS1, PRKCI, XPO5, ITGA3, PRPF3, CPSF6, BCKDHA, ADNP, ATG12, RAB7A, KRT24, SLIRP,
CKAP5, MRPS18B, POLR1A, EIF3F, RPL27A, RBM4B, HELLS, POLR2B, COL16A1, IPO9, GABARAPL1, CPT1A, TMED10, SUN2, RNPS1, CUL9, PCNA, TIMM50, PSMB5, DYNC1H1, DNAJA1, SNRPF, COL7A1, COXFA4, PACS1,
FBN1, SAFB, WDR77, KRT78, P4HTM, SF3B3, CDC42, CIRBP, TMC1, PSMB1, RPL7A, IQCB1, IDH3B, RPS28, KRT35, CUL3, RPL18, TDRD12, TENM3, SCARB1, YWHAG, SGSH, SRPX, SNRNP27, TUBA1C,
ERO1A, FBXW8, IDH3A, POLR2C, ITGAV, MDM2, RPL30, HNRNPL, PABPC4, TRAPPC8, RPL13A, ACTBL2, NCEH1, ZNF281, WDR62, GLMP, EEF1A2, COL17A1, SMARCB1, PLA2G15, EIF4H, PRPF6, CLPTM1, IFI16, KRT33B,
DHX30, RPS12, CSTA, NAP1L1, SERPINB3, FLCN, APMAP, KRT17, NUSAP1, NSMAF, H1-2, PGAM2, GMDS, PSMB4, PRPF19, UBA5, PRDX1, MRPS22, HNRNPA0, SMG5, EIF4G1, DLST, GTF3C4, ENO1, LAD1,
BEND5, DNAJC10, DDX18, EZR, PSPC1, NXF1, TOP1, FLNC, PYCR3, RPS27, PPP3CB, COL24A1, SERPINB2, ACADM, PIP, PHB2, MRPS14, ATP5PO, SDHB, SGPL1, STBD1, RPL35, RO60, LAMP2, S100A11,
SLC25A6, GABARAPL2, PABPN1, PPP1CC, HACL2, COL6A3, RABGAP1, SF3B4, RPL10L, RBM15B, E2F1, RAB33B, XRN2, RPL11, COL9A2, EIF3A, KRT4, CCT4, PRDX2, ANXA2, PRPH, SRPRB, EXOSC3, COL22A1, KRT13,
COL3A1, SND1, C1QBP, PRPF38B, TFG, S100A16, SCARB2, MAP7D1, HPSE, MRPL11, KARS1, TPBG, RPL21, HNRNPU, COL6A2, RAF1, ACTB, CSTF3, KEAP1, HYOU1, KPNA2, MAP1B, EIF3K, PFN1, DSG4,
NDUFA5, ACOX1, RPP30, DNAJB6, KCTD12, RPS11, HNRNPAB, SEC24C, MYH9, KRT10, CLU, SSR1, BUB3, VSIG8, MRPS2, HADHA, NUDT16L1, TUBB4A, PABPC1, ATP1A1, NEDD4, RBBP4, RUVBL1, RPS7, NDUFS1,
ASAH1, KRT76, UBE3C, PSMD4, PRRC2C, RPS20, POLR2A, SMC1A, RPS18, NOM1, MTHFD1L, USP10, ALDH18A1, TUBB1, COL23A1, SUMO2, DDOST, SMARCC1, CYP2C8, HNRNPF, TRAPPC12, PPP4C, PIGS, MTREX, COLGALT1,
XPO1, PSMA5, KRT85, RPS2, AHSA1, FLNA, NDUFS3, CBR3, PSMC6, SEC61A1, SEC23A, PPA1, CLTCL1, TFRC, SLC1A3, ATP5F1B, HADHB, FTO, COPS4, SEC24A, DDB1, SRRT, WBP2, MRPS7, RRP1,
HSPA7, ALDH2, USP7, TFAM, NEK1, PEBP1, EEF1B2, SSB, DOK1, CCT3, HACD3, KRT16, RAB15, ENO2, MAP4, RPL14, CAPRIN1, TGM3, CSTF1, RBM22, RNGTT, COL4A1, PSMA7, ETFA, PSMA4,
GTPBP10, IQGAP1, DNAJB1, EXOSC2, SRSF2, EPRS1, HNRNPD, RASSF5, DDX17, HNRNPCL1, SNRPB, TIAL1, RBM34, MPP2, NFKB1, RBBP6, GUCY2F, LUC7L2, DPF2, AMPD1

Link: http://www.ncbi.nlm.nih.gov/gene/8985
